immunodeficiency 57
Homo sapiens, GenCC gene-disease validity submissions

Identifier: MONDO:0020849

Genes (1):
- RIPK1 (receptor interacting serine/threonine kinase 1): definitive (autosomal recessive, Ambry Genetics); definitive (autosomal recessive, ClinGen) PMID:24813849 PMID:24821786; strong (autosomal recessive, Labcorp Genetics (formerly Invitae)) PMID:30026316 PMID:30591564; strong (autosomal recessive, PanelApp Australia) PMID:30026316 PMID:30591564
